Transcription factor: MBD1 (methyl-CpG binding domain protein 1)
Species: Homo sapiens
Database: ChEA3 tissue library, endocrine glands
Content: genes co-expressed with the factor in samples of this tissue

Co-expressed genes (300):
SIRT1, MXD1, MAFG, AMDHD2, MYSM1, ELL, OVGP1, ZSWIM4, SACK1G, ATG14, ZBTB40, CCNT1, KDM5C, PLAGL2, TMBIM6, SPATA25, ADNP2, AOC2, RBBP5, FAM168B, TSC1, TBC1D22B, FASTKD5, ZNF670, CREBRF,
CDK5R1, TNPO2, DLX2, ZNF207, CTU1, ZSCAN20, KYAT1, PPP1R15A, CELF1, GEM, AP5Z1, ZNF35, RBM19, ZNF654, PUM1, ZNF335, SLC35A2, PEA15, RLF, GBA1, NFIL3, RAB5A, ZBTB43, CD164, SNX8,
MAFK, CTSA, TFAP2E, DUSP3, ILRUN, CTNS, OTUD3, PPP1R15B, MIMS1, DIP2B, DOHH, ZBTB21, ZFYVE27, SMCR8, ZFYVE1, SCYL2, CCNT2, LATS2, USP36, MAP3K19, HEXB, SLC3A2, ZNF878, NEU1, RP11-737O24.3,
NEMP1, DHX34, LGALS8, LEMD3, LRRC8E, SNAI1, UBR4, RNF114, PI4K2A, CBL, AGFG1, ZNF473, MEX3C, TRPM7, POLR3D, ATP6V0D1, GLA, ERF, TUFT1, ARL5B, MED1, INO80, GABPA, KPNA4, ELK1,
LIG4, VAC14, ZSWIM6, SLC26A11, SRP72P2, THOC6, PIP4P1, AC004945.1, SLC9A5, CBX5P1, GDI1, CCDC93, TXLNG, TMEM38B, GATAD2B, KCTD7, LCORL, YTHDF1, UBE2Z, TOR1B, M6PR, TCF24, FUBP1, DRC2, RFK,
RRAGC, FKBP15, UAP1L1, EPG5, ZNF322P1, AC006355.3, PPT1, TRMT61A, ADCY10, MPP3, ELOVL4, TMED7-TICAM2, SNAPC1, STX3, ZNF300, GPR176, MARK2P8, HSF2, VPS18, SQSTM1, B3GNT5, PPRC1, GMEB2, ZNF263, WDR26,
RNF103-CHMP3, RASAL2, ETF1, QSOX2, LAMP2, EAF1, RPL12P24, RP11-18B3.2, ARL8B, MFAP3, CBX4, RP11-392O18.2, TEX10, PRNP, PHF8, TET3, CTD-2540L5.9, EIF5, KLHL28, LYPD1, GNA13, SCML1, SMG5, RBM12, NPTN,
UBQLN1, NUFIP2, RBM27, RP11-456P18.2, RELT, FBXO28, ATXN1L, SLC7A5P2, LSMEM1, ALOXE3, HECTD2, CWC22, PREPL, PLD6, BSDC1, UBXN7, MTF1, FAM53C, LAMP1, POFUT2, DDX20, ATP13A3, MTND5P26, SEC61A2, TAF5,
RPL7AP65, USPL1, SRFBP1, CRY1, ZBTB11, KLHL15, RP11-45M22.4, CLCF1, WDR49, FREY1, PPTC7, PANK3, PIP4K2C, SLC25A44, TIGD6, CEP295NL, AKIRIN1, YES1, RP11-544O24.2, RP11-767N6.2, AC006486.9, SBNO1, CLTC, PGAP6, PPP2R2A,
NFKBIB, TSC22D2, CTD-2410N18.5, GLTP, ZFYVE26, TOP3A, IQCJ, TNFSF9, RP11-14I17.1, CBARP, LZTFL1, SLC7A5P1, YOD1, PRPF39, LY96, MEX3B, ZNF787, ASB6, ZNF317, CCDC17, SART3, TRIM3, ELF4, GPATCH3, DVL2,
GPC5, GAD2, LPIN2, ATP6V0E1, HMGB1P14, ANKRD17, SENP1, RBM15, AFTPH, FOXD1, DMRTA1, AL365181.1, CHRM4, CHD1, NFAT5, SKIL, RAB9A, ADAM20, RP11-18B3.3, HIF1A, RP11-393I2.2, LINGO3, ZBTB6, ZBTB34, ZNF281,
FEM1C, COX6A1P2, TEAD1, GALR2, NAT9, ZBED6, LRRC37A15P, BTBD1, NOP9, SLC35G6, RP11-536L3.4, HECA, AKIRIN2, WAC, PSORS1C1, OSER1, LIN54, MTND4P32, SAMD8, RNF185, SCAF4, SLC23A1, TRIM62, FTH1P15, CAMSAP2
